MID1IP1-AS1
Homo sapiens, Enrichr library lncHUB lncRNA Co-Expression

Set type: genes whose expression correlates most with the named gene across public RNA-seq samples
Resource: https://amp.pharm.mssm.edu/lnchub/

Genes (100):
ABAT, ACBD5, AGFG2, ANKRD52, ANKUB1, AP3D1, APOOL, ATP5F1B, B3GALT9, BBS2, C3orf18, CASK, CDC14C, CIPC, CLCN3, CLIP2, COBL, CS, CXorf58, DAG1, DAGLA, DDR1, DNAJA3, EVI5L, FAM120A2P,
FAM169A, FAM171A1, FAM199X, FAM222A, FBXL14, FITM2, GLUD2, GLYR1, GORASP1, HARBI1, HCFC1, HSPA9, IQCE, KCNJ10, KIAA1549, KIF21A, KLHL25, LARS2, LMBR1, MARS2, MBTPS2, MDH2, MID1IP1, MROH8, MYORG,
MYRIP, NACC2, NEK4, NUDT4B, PAQR8, PDE12, PDP2, PDPK1, PEX12, PFKM, PHLPP1, PLEKHB1, POM121C, PRKCA, PRSS54, PSAT1, PTPN11, PTPN23, RAB19, RAB41, RALGPS1, REPIN1, RNF123, RPAP1, RTL6,
SERINC5, SLC25A26, SLC25A53, SMARCC2, SP2, SPATA2, SREBF2, TBC1D14, TEX22, THAP10, THRA, TIGD4, TSC22D4, TSSK6, TYW1, UGT8, USP19, USP30, VPS26B, WASF3, ZBTB47, ZDHHC23, ZNF425, ZNF777, ZNRF3
